Organism: Candidozyma auris
Source: Gene Ontology annotations
Aspect: molecular function
Evidence codes: IEA electronic annotation

Genes annotated directly (1):
- CJI97_005183: enables, IEA

GO term: 5S rRNA binding
Binding to a 5S ribosomal RNA, the smallest RNA constituent of a ribosome.
Identifier: GO:0008097
Parent terms: is a rRNA binding
